Organism: Rattus norvegicus
Source: Rat Genome Database disease ontology annotations
Evidence codes: ISO sequence orthology

Genes annotated directly (2):
- Il27 (interleukin 27): ISO PMID:29140433
- Marco (macrophage receptor with collagenous structure): exacerbates, ISO PMID:20810988

Further genes annotated to more specific terms (3):
- Il23a (interleukin 23 subunit alpha)
- Gsn (gelsolin)
- Il33 (interleukin 33)

Disease: Clostridium Infections
Infections with bacteria of the genus CLOSTRIDIUM.
Identifier: DOID:9006732
Synonyms: Clostridium Infection; Clostridium infectious disease; commensal Clostridium infectious disease
Parent terms: is a Gram-Positive Bacterial Infections
Child terms with annotated genes: Clostridium difficile colitis (2); gas gangrene (1)
